GO term: regulation of mitophagy
Species: Aspergillus nidulans FGSC A4
Database: Gene Ontology annotations
Description: Any process that modulates the frequency, rate or extent of macromitophagy.
Identifier: GO:1901524
Synonyms: regulation of macromitophagy
Parent terms: is a regulation of macroautophagy; is a regulation of autophagy of mitochondrion
Regulates: regulates mitophagy
Aspect: biological process
Evidence codes: IEA electronic annotation

Genes annotated directly (1):
- ANIA_09461 (protein kinase pkpB): involved in, IEA
